Organism: Homo sapiens
Source: GTRD 20.06 (part 1 of 4)
Method: at least one ChIP-seq meta-cluster of the factor in the promoter, -1000 to +100 bp from the transcription start site

Bound genes (11254):
A1BG-AS1, A2ML1, A4GALT, AAAS, AAK1, AAMDC, AAMP, AAR2, AASDH, AASDHPPT, AASS, AATF, ABAT, ABCA1, ABCA15P, ABCA2, ABCA4, ABCA7, ABCA9, ABCB1, ABCB10, ABCB7, ABCB8, ABCB9, ABCC10,
ABCC4, ABCC5, ABCD1, ABCD2, ABCD4, ABCE1, ABCF2, ABCF3, ABCG2, ABHD11, ABHD12, ABHD13, ABHD14A-ACY1, ABHD14B, ABHD16A, ABHD17A, ABHD17B, ABHD17C, ABHD18, ABHD2, ABHD3, ABI1, ABI2, ABI3, ABITRAM,
ABL1, ABLIM1, ABLIM2, ABR, ABRACL, ABT1, ABTB1, AC001226.1, AC002310.2, AC002368.1, AC002456.1, AC002470.1, AC003102.1, AC003991.1, AC004471.1, AC004771.3, AC004803.1, AC004825.2, AC004839.2, AC004917.1, AC005005.3, AC005224.1, AC005256.1, AC005288.1, AC005332.1,
AC005332.4, AC005342.1, AC005381.1, AC005523.1, AC005537.1, AC005540.1, AC005625.1, AC005632.3, AC005696.1, AC005740.4, AC005920.1, AC005920.3, AC006026.3, AC006238.1, AC006299.1, AC006449.2, AC006449.6, AC006450.1, AC006483.2, AC006504.7, AC006511.4, AC006960.3, AC006974.1, AC007036.3, AC007100.1,
AC007220.1, AC007250.1, AC007314.1, AC007556.1, AC007601.2, AC007637.1, AC007686.3, AC007731.3, AC007834.1, AC007881.2, AC007881.3, AC007950.2, AC008429.3, AC008443.4, AC008507.2, AC008572.1, AC008622.2, AC008652.1, AC008659.1, AC008662.1, AC008667.1, AC008667.3, AC008667.4, AC008686.1, AC008700.1,
AC008734.2, AC008738.1, AC008763.1, AC008764.6, AC008764.7, AC008875.1, AC009093.2, AC009097.4, AC009126.1, AC009133.2, AC009292.2, AC009309.1, AC009486.1, AC009570.1, AC009630.3, AC009779.5, AC009812.1, AC009831.1, AC009961.1, AC010198.1, AC010319.3, AC010336.1, AC010422.2, AC010542.4, AC010634.1,
AC010729.2, AC010761.2, AC010761.5, AC010761.6, AC010894.3, AC010997.3, AC011445.1, AC011445.2, AC011450.1, AC011462.3, AC011466.1, AC011468.5, AC011676.1, AC011726.3, AC011747.2, AC011773.1, AC011815.1, AC011840.3, AC012306.2, AC012313.7, AC012368.1, AC012615.1, AC012615.4, AC012615.5, AC013565.3,
AC013726.1, AC013762.1, AC015712.4, AC015712.7, AC015813.1, AC015849.2, AC016027.1, AC016168.1, AC016405.2, AC016738.1, AC016831.1, AC017015.2, AC017083.1, AC017100.1, AC017104.3, AC018653.1, AC018653.3, AC018730.1, AC018761.2, AC018926.2, AC019254.1, AC019254.2, AC020558.2, AC020659.2, AC020765.2,
AC020910.5, AC020922.4, AC020978.4, AC021016.3, AC021422.1, AC021534.1, AC022034.4, AC022113.1, AC022146.2, AC022154.1, AC022182.1, AC022182.2, AC022509.3, AC022509.4, AC022613.2, AC022784.6, AC022916.1, AC023302.1, AC023389.1, AC023403.1, AC023481.1, AC023794.5, AC024267.6, AC025162.2, AC025262.1,
AC025370.1, AC025437.3, AC025437.4, AC025754.1, AC025766.1, AC026191.1, AC026355.3, AC026458.2, AC026471.1, AC026583.1, AC026691.1, AC027601.3, AC027644.3, AC034102.3, AC034102.6, AC044849.1, AC048341.2, AC051619.6, AC051619.7, AC051619.8, AC053503.5, AC064801.1, AC064807.3, AC067750.1, AC067930.1,
AC068025.1, AC068205.2, AC068295.1, AC068389.2, AC068418.1, AC068724.1, AC068831.6, AC069148.1, AC069213.1, AC069234.4, AC069503.1, AC073389.1, AC073517.1, AC073530.1, AC073896.4, AC073957.1, AC073964.1, AC074032.1, AC074135.1, AC074286.1, AC074327.1, AC078802.1, AC078929.1, AC079305.1, AC079305.3,
AC079313.2, AC079447.1, AC079610.1, AC079790.1, AC079834.2, AC080078.1, AC083843.2, AC083900.1, AC084018.2, AC084125.3, AC084291.1, AC084782.1, AC084809.1, AC087235.2, AC087289.5, AC087392.5, AC087481.3, AC087521.3, AC087623.2, AC087627.1, AC087752.3, AC090115.1, AC090164.2, AC090164.3, AC090360.1,
AC090527.3, AC090607.5, AC090826.2, AC090844.2, AC091045.1, AC091062.1, AC091132.2, AC091212.1, AC091271.1, AC091965.1, AC092068.1, AC092120.1, AC092171.4, AC092279.1, AC092354.1, AC092422.1, AC092720.1, AC092807.3, AC092944.1, AC093010.2, AC093152.1, AC093248.1, AC093249.2, AC093503.2, AC093512.1,
AC093523.1, AC093627.3, AC093734.1, AC093821.1, AC093904.1, AC096920.1, AC096992.2, AC097358.2, AC097713.1, AC098934.4, AC099508.1, AC099524.1, AC099552.3, AC099811.5, AC100791.2, AC100791.3, AC100793.2, AC100835.1, AC103591.3, AC103724.3, AC103925.1, AC103952.1, AC104187.1, AC104389.5, AC104463.1,
AC104472.1, AC104506.1, AC104564.2, AC104662.2, AC104695.4, AC105137.2, AC105389.1, AC106028.2, AC107993.1, AC108025.1, AC108134.2, AC108693.2, AC109464.1, AC110285.5, AC110769.2, AC112236.2, AC112721.2, AC113192.3, AC113398.2, AC114271.1, AC114489.1, AC114730.1, AC114956.1, AC114956.3, AC116021.1,
AC117498.1, AC118553.1, AC118754.2, AC118755.1, AC119396.1, AC121761.2, AC123595.2, AC124067.1, AC126696.1, AC127024.2, AC127496.5, AC128687.2, AC128709.1, AC129492.2, AC131235.3, AC132872.1, AC132872.2, AC133065.1, AC133550.3, AC134043.2, AC134349.1, AC134772.1, AC135012.2, AC135048.3, AC135050.5,
AC135178.4, AC135279.4, AC135371.1, AC135782.2, AC135782.3, AC136188.1, AC138207.4, AC138393.3, AC138932.5, AC139100.2, AC139149.1, AC139887.4, AC140118.1, AC140658.2, AC142472.1, AC145124.1, AC145207.7, AC145285.3, AC145285.6, AC211433.2, AC233992.1, AC242426.2, AC242426.3, AC243547.2, AC243585.2,
AC243960.1, AC243960.3, AC243967.3, AC245014.1, AC245014.3, AC245052.1, AC245884.8, AC254633.1, ACAA1, ACAA2, ACACA, ACACB, ACAD10, ACAD11, ACAD8, ACADM, ACADS, ACADVL, ACAP2, ACAP3, ACAT2, ACBD3, ACBD4, ACBD5, ACBD7,
ACCS, ACD, ACE, ACIN1, ACKR3, ACLY, ACO1, ACO2, ACOT7, ACOX2, ACOX3, ACP1, ACP6, ACRBP, ACSF2, ACSL1, ACSL3, ACSL4, ACSL5, ACSL6, ACSS1, ACSS2, ACTG1, ACTL6A, ACTMAP,
ACTN1, ACTN1-DT, ACTN3, ACTN4, ACTR1A, ACTR1B, ACTR2, ACTR3, ACTR6, ACTR8, ACTRT3, ACVR1, ACVR1B, ACVR2A, ACVR2B-AS1, ACYP1, ACYP2, AD000671.3, ADA2, ADAD2-AS1, ADAM10, ADAM11, ADAM15, ADAM17, ADAM22,
ADAM33, ADAM9, ADAMTS1, ADAMTS18, ADAMTS6, ADAMTS7P4, ADAMTSL1, ADAMTSL2, ADAP1, ADAP2, ADAR, ADARB2, ADAT2, ADAT3, ADCK1, ADCK5, ADCY5, ADCY6, ADCY6-DT, ADCY7, ADCY9, ADD1, ADD2, ADGRA2, ADGRA3,
ADGRB2, ADGRD1, ADGRE1, ADGRE2, ADGRE3, ADGRE5, ADGRF3, ADGRG1, ADGRL1, ADGRL1-AS1, ADGRV1, ADH5, ADIPOR1, ADIPOR2, ADISSP, ADK, ADM, ADNP, ADNP-AS1, ADNP2, ADO, ADORA2A, ADPRHL1, ADPRM, ADPRS,
ADRA1B, ADRB1, ADRM1, ADSL, ADSS1, ADSS2, AEBP2, AF129408.1, AF131216.4, AF213884.3, AFF1, AFG1L, AFG2B, AFG3L2, AFMID, AFTPH, AGA, AGAP1, AGAP3, AGBL3, AGBL5, AGBL5-AS1, AGER, AGFG1, AGK,
AGK-DT, AGL, AGO2, AGO3, AGPAT1, AGPAT4, AGPAT4-IT1, AGRN, AGTPBP1, AHCTF1, AHCY, AHCYL1, AHCYL2, AHNAK, AHR, AHRR, AHSA1, AIDA, AIFM1, AIFM2, AIG1, AIMP1, AIMP2, AIRIM, AJ003147.1,
AJUBA, AK1, AK2, AK4, AK5, AK7, AK9, AKAP1, AKAP1-DT, AKAP10, AKAP11, AKAP12, AKAP13, AKAP2, AKAP6, AKAP7, AKAP8L, AKIP1, AKIRIN2, AKNA, AKNAD1, AKR1A1, AKR1B1, AKT1S1, AKT2,
AKT3, AKTIP, AL008718.2, AL008721.2, AL009181.1, AL020997.2, AL022157.1, AL022324.3, AL023806.1, AL024474.2, AL031056.1, AL031280.1, AL031665.2, AL031674.1, AL033384.1, AL033528.2, AL034428.1, AL049597.2, AL049648.1, AL049796.1, AL080276.2, AL109811.4, AL109945.1, AL117332.1, AL118558.3,
AL121672.1, AL121845.4, AL121906.1, AL132655.2, AL132712.1, AL132801.1, AL133343.1, AL133346.1, AL133410.2, AL133551.1, AL135923.1, AL136115.1, AL136131.2, AL136172.1, AL136301.1, AL137060.3, AL137802.2, AL137856.1, AL138762.1, AL138831.1, AL138831.2, AL138899.1, AL138966.2, AL138995.1, AL139035.1,
AL139099.4, AL139246.4, AL139286.2, AL139288.1, AL139384.2, AL139412.1, AL139424.1, AL157400.5, AL157904.1, AL158151.3, AL158152.2, AL158211.3, AL160291.1, AL160313.1, AL160411.1, AL161640.1, AL161729.2, AL161756.1, AL161937.1, AL162171.1, AL162231.2, AL162253.1, AL162258.2, AL162311.3, AL162464.1,
AL162595.2, AL162713.1, AL353708.1, AL353771.1, AL355001.2, AL355075.3, AL355075.4, AL355482.1, AL355803.1, AL356289.1, AL356488.2, AL357078.1, AL357127.1, AL357140.2, AL357314.1, AL357558.1, AL358115.1, AL358472.4, AL358790.1, AL358933.1, AL359182.1, AL359258.2, AL359649.1, AL359710.1, AL359711.2,
AL359915.1, AL360012.1, AL360181.4, AL360268.1, AL365436.2, AL390066.1, AL390835.1, AL391069.3, AL391704.2, AL392046.1, AL392083.1, AL392089.1, AL392172.1, AL442067.1, AL442128.2, AL445248.1, AL445490.1, AL449423.1, AL450003.1, AL451085.1, AL512506.1, AL512598.1, AL512604.3, AL513314.1, AL513320.1,
AL583722.2, AL583722.3, AL591167.1, AL591848.3, AL592071.1, AL592431.1, AL592494.2, AL596087.3, AL596094.1, AL606468.1, AL627171.1, AL645608.1, AL645608.2, AL645941.1, AL672277.1, AL844908.2, AL928654.2, ALAD, ALAS1, ALCAM, ALDH16A1, ALDH1A1, ALDH1A2, ALDH3A2, ALDH3B1,
ALDH5A1, ALDH7A1, ALDOA, ALDOC, ALG1, ALG10, ALG10B, ALG13, ALG14, ALG1L2, ALG2, ALG3, ALG5, ALG6, ALG8, ALKBH1, ALKBH2, ALKBH3, ALKBH3-AS1, ALKBH4, ALKBH5, ALKBH8, ALLC, ALOX12P2, ALOXE3,
ALPK1, ALPK2, ALS2, ALYREF, AMACR, AMBRA1, AMER1, AMFR, AMIGO3, AMMECR1, AMMECR1L, AMN1, AMN1-AS1, AMOT, AMOTL1, AMOTL2, AMPD2, AMPD3, AMPH, AMZ2, AMZ2P1, ANAPC10, ANAPC11, ANAPC15, ANAPC16,
ANAPC5, ANAPC7, ANG, ANGEL2, ANGPT2, ANGPTL2, ANGPTL4, ANGPTL6, ANK1, ANK2, ANKFN1, ANKH, ANKLE2, ANKMY2, ANKRD10, ANKRD11, ANKRD11-AS2, ANKRD12, ANKRD13A, ANKRD13B, ANKRD13C, ANKRD13C-DT, ANKRD13D, ANKRD16, ANKRD17,
ANKRD17-DT, ANKRD20A3P, ANKRD20A5P, ANKRD23, ANKRD26, ANKRD26P3, ANKRD28, ANKRD29, ANKRD33B, ANKRD34A, ANKRD36, ANKRD37, ANKRD39, ANKRD40, ANKRD42, ANKRD42-DT, ANKRD44, ANKRD49, ANKRD50, ANKRD52, ANKRD53, ANKRD54, ANKRD65, ANKRD7, ANKRD9,
ANKS1B, ANKS3, ANKUB1, ANKZF1, ANLN, ANO1, ANO10, ANO6, ANO8, ANP32A, ANP32B, ANP32E, ANPEP, ANTKMT, ANTXR2, ANXA11, ANXA2, ANXA2R, ANXA2R-AS1, ANXA4, ANXA5, ANXA7, ANXA9, AOC1, AOPEP,
AOX1, AP000345.2, AP000350.5, AP000640.1, AP000692.2, AP000721.2, AP000757.2, AP000769.2, AP000777.1, AP000781.1, AP000936.1, AP000944.1, AP001062.2, AP001107.2, AP001107.5, AP001109.1, AP001178.1, AP001189.4, AP001189.5, AP001267.2, AP001267.4, AP001363.2, AP001412.1, AP001432.1, AP001437.1,
AP001469.3, AP001619.1, AP002358.1, AP003068.1, AP003119.1, AP003174.1, AP003396.3, AP003501.1, AP003555.1, AP003680.1, AP003717.1, AP003774.1, AP005264.4, AP005273.1, AP005329.3, AP005482.2, AP006287.2, AP006621.1, AP1AR, AP1B1, AP1G1, AP1G2, AP1S1, AP1S2, AP2A1,
AP2A2, AP2M1, AP2S1, AP3B1, AP3D1, AP3M2, AP3S1, AP3S2, AP4B1, AP4M1, AP5M1, AP5Z1, APAF1, APBA1, APBA2, APBA3, APBB1, APBB1IP, APBB2, APC, APC2, APEH, APEX1, APEX2, APH1A,
APLF, APLP2, APMAP, APOBEC3F, APOBEC3G, APOBR, APOL2, APOL3, APOLD1, APOO, APOOL, APP, APP-DT, APPBP2, APPL1, APTX, AQP1, AQP4, AQP4-AS1, AQP6, AQP7, AQR, AR, ARAP1, ARAP2,
ARAP2-AS1, ARB2A, ARC, AREL1, ARF3, ARF4, ARF5, ARF6, ARFGEF1-DT, ARFIP1, ARHGAP1, ARHGAP10, ARHGAP11A, ARHGAP11B-DT, ARHGAP12, ARHGAP17, ARHGAP21, ARHGAP23, ARHGAP25, ARHGAP26, ARHGAP27, ARHGAP27P1-BPTFP1-KPNA2P3, ARHGAP29, ARHGAP30, ARHGAP31,
ARHGAP31-AS1, ARHGAP32, ARHGAP4, ARHGAP42, ARHGAP42-AS1, ARHGAP44, ARHGAP45, ARHGAP5, ARHGAP9, ARHGDIA, ARHGDIB, ARHGEF1, ARHGEF10, ARHGEF11, ARHGEF12, ARHGEF16, ARHGEF17, ARHGEF18, ARHGEF19, ARHGEF2, ARHGEF2-AS2, ARHGEF3, ARHGEF37, ARHGEF40, ARHGEF7,
ARID1A, ARID1B, ARID2, ARID3B, ARID4A, ARID4B, ARID5B, ARIH1, ARIH2, ARIH2OS, ARK2C, ARK2N, ARL1, ARL11, ARL13B, ARL14EP, ARL15, ARL16, ARL2, ARL2-SNX15, ARL2BP, ARL4C, ARL5A, ARL5B, ARL5C,
ARL6, ARL6IP1, ARL6IP5, ARL6IP6, ARL8B, ARMC1, ARMC10, ARMC3, ARMC5, ARMC6, ARMC7, ARMC9, ARMCX3, ARMCX5, ARMCX5-GPRASP2, ARMH1, ARMH3, ARMH4, ARNT, ARNT2, ARNT2-DT, ARPC1A, ARPC5, ARPC5L, ARPP19,
ARRB1, ARRB2, ARRDC2, ARRDC3, ARRDC3-AS1, ARRDC4, ARSB, ARSD, ARSG, ARSK, ARSL, ARTN, ARV1, ASAH1, ASAP2, ASAP3, ASB1, ASB10, ASB2, ASB6, ASCC1, ASCC2, ASF1A, ASF1B, ASGR1,
ASH1L, ASH2L, ASIC1, ASIP, ASPG, ASPH, ASPHD1, ASPSCR1, ASS1, ASTN2, ASXL1, ASXL2, ATAD1, ATAD2, ATAD2B, ATAD3A, ATAD3B, ATAD5, ATAT1, ATE1, ATF1, ATF2, ATF3, ATF4, ATF5,
ATF6, ATF6-DT, ATF7, ATF7-NPFF, ATG10, ATG12, ATG13, ATG14, ATG16L1, ATG16L2, ATG2A, ATG3, ATG4A, ATG4D, ATG5, ATG9A, ATIC, ATL1, ATL2, ATM, ATN1, ATOH8, ATOSA, ATOSB, ATOX1,
ATP10A, ATP10D, ATP11A, ATP11C, ATP13A1, ATP13A4, ATP1A1, ATP1A3, ATP1B1, ATP1B3, ATP23, ATP2A1, ATP2A1-AS1, ATP2A2, ATP2A3, ATP2B1, ATP2B1-AS1, ATP2B2, ATP2B4, ATP5F1A, ATP5F1B, ATP5F1C, ATP5F1D, ATP5F1E, ATP5MC1,
ATP5MC2, ATP5MC3, ATP5MK, ATP5PB, ATP5PO, ATP6AP1, ATP6V0A1, ATP6V0A2, ATP6V0B, ATP6V0C, ATP6V1A, ATP6V1B2, ATP6V1E1, ATP6V1E2, ATP6V1G1P5, ATP6V1G2, ATP6V1G2-DDX39B, ATP7A, ATP8A1, ATP8B1-AS1, ATP8B2, ATP8B3, ATPAF1, ATPSCKMT, ATR,
ATRAID, ATXN1, ATXN1L, ATXN2, ATXN2L, ATXN3, ATXN7, ATXN7L3, AUH, AUNIP, AUP1, AURKA, AURKAIP1, AURKB, AUTS2, AVEN, AVIL, AVL9, AVPI1, AXIN1, AXIN2, AXL, AZI2, AZIN1, B2M,
B3GALNT1, B3GALNT2, B3GALT4, B3GALT9, B3GAT1, B3GNT2, B3GNT5, B4GALNT1, B4GALNT3, B4GALT1, B4GALT3, B4GALT4, B4GALT5, B4GALT6, B4GALT7, B9D1, B9D2, BAALC, BABAM1, BACE1, BACH2, BAD, BAG1, BAG3, BAG4,
BAHCC1, BAIAP2, BAIAP2L2, BAIAP3, BALR6, BAMBI, BANF1, BANK1, BANP, BAP1, BARD1, BATF, BATF2, BATF3, BAX, BAZ1A, BAZ1A-AS1, BAZ2A, BAZ2B, BAZ2B-AS1, BBC3, BBIP1, BBLN, BBS1, BBS10,
BBS2, BBS4, BBS7-DT, BBS9, BCAM, BCAN-AS2, BCAP29, BCAP31, BCAR1, BCAR3, BCAS3, BCAS4, BCDIN3D, BCDIN3D-AS1, BCKDHA, BCKDHB, BCL10, BCL11A, BCL2, BCL2L1-AS1, BCL2L13, BCL2L2, BCL2L2-PABPN1, BCL3, BCL6,
BCL7B, BCL9, BCL9L, BCLAF1, BCOR, BCORL1, BCR, BCS1L, BCYRN1, BDH2, BDKRB2, BDNF, BDNF-AS, BEAN1, BECN1, BEGAIN, BEND3, BEND4, BEND6, BEST3, BFSP1, BGLAP, BHLHA15, BHLHE23, BHLHE40,
BHLHE40-AS1, BICD1, BICDL1, BICDL2, BICRA, BICRAL, BIN1, BIN2, BIN3, BIRC2, BIRC3, BISPR, BIVM, BKGD, BLACAT1, BLCAP, BLM, BLOC1S1, BLOC1S6, BLTP2, BLTP3A, BLTP3B-DT, BLZF1, BMAL1, BMERB1,
BMF, BMI1, BMP1, BMP2K, BMP2K-DT, BMP8B, BMPR1A, BMS1, BMS1P4, BMS1P4-AGAP5, BNC2, BNC2-AS1, BNIP1, BNIP3L, BNIP3P11, BNIP3P39, BOD1, BOLA1, BOLA3, BOP1, BORCS7, BORCS8, BPGM, BPHL, BPI,
BPNT1, BPNT2, BPTF, BRAF, BRAP, BRAT1, BRCA1, BRCA2, BRD10, BRD2, BRD3, BRD4, BRD7P7, BRD8, BRD9, BRINP2, BRIP1, BRIX1, BRMS1, BRMS1L, BROX, BRPF1, BRPF3, BRWD1, BRWD3,
BSDC1, BSG, BST2, BTBD10, BTBD19, BTBD2, BTBD3, BTBD7, BTD, BTF3L4, BTG1, BTG2, BTG2-DT, BTG3, BTG3-AS1, BTK, BTN2A1, BTN2A2, BTN2A3P, BTN3A1, BTN3A2, BTRC, BUB1, BUB1B, BUD13,
BUD13-DT, BUD31, BX323046.1, BX539320.1, BYSL, BZW1, BZW1-AS1, BZW2, C10orf143, C10orf88, C11orf24, C11orf68, C11orf91, C11orf96, C11orf98, C12orf43, C12orf57, C12orf60, C12orf75, C12orf76, C14orf119, C15orf61, C15orf62, C16orf46, C16orf54,
C16orf86, C16orf95, C16orf95-DT, C17orf100, C17orf113, C17orf58, C17orf75, C18orf54, C19orf12, C19orf25, C19orf48P, C19orf53, C1D, C1GALT1, C1GALT1C1, C1orf122, C1orf159, C1orf21, C1orf21-DT, C1orf220, C1orf50, C1orf54, C1QTNF1, C1QTNF2, C1R,
C1RL, C2, C20orf141, C20orf96, C21orf58, C21orf91, C22orf15, C22orf46P, C2CD2, C2CD2L, C2CD3, C2CD5, C2orf15, C2orf42, C2orf48, C2orf68, C2orf69, C2orf76, C2orf92, C3AR1, C3orf38, C4orf36, C4orf46, C5, C5AR1,
C5orf15, C5orf22, C5orf34, C6orf120, C6orf141, C6orf52, C6orf62, C6orf89, C7orf25, C8orf44, C8orf58, C8orf82, C9orf40, C9orf85, CA11, CA13, CA2, CAAP1, CAB39, CABCOCO1, CABIN1, CABLES1, CABLES2, CABP1, CACHD1,
CACNA1A, CACNA1H, CACNA2D1, CACNA2D4, CACNB1, CACNB2, CACNB3, CACNB4, CACNG2, CACNG6, CACTIN, CADM1, CADM1-AS1, CADM2, CADPS2, CAGE1, CALCB, CALCOCO1, CALCOCO2, CALD1, CALHM2, CALM1, CALM2, CALM3, CALML4,
CALU, CAMK1, CAMK1D, CAMK2D, CAMK4, CAMKMT, CAMSAP2, CAMTA1, CAMTA2, CAND1, CAP2, CAPG, CAPN1, CAPN1-AS1, CAPN10, CAPN14, CAPN15, CAPN2, CAPN3, CAPN5, CAPN7, CAPRIN2, CAPS2, CAPZA1, CAPZA2,
CARD8, CARD9, CARF, CARHSP1, CARHSP1-DT, CARMIL1, CARMIL2, CARNMT1, CARS1, CARS2, CASC3, CASC9, CASKIN2, CASP2, CASP3, CASP4, CASP6, CASP7, CASP8, CASP8AP2, CASP9, CAST, CASTOR1, CASTOR3P, CASZ1,
CATSPER2P1, CATSPERD, CATSPERE, CATSPERG, CAV2, CAV2-DT, CAVIN1, CBFA2T2, CBFA2T3, CBFB, CBL, CBLB, CBLL1, CBLN3, CBR3, CBR3-AS1, CBX2, CBX3, CBX3P2, CBX4, CBX5, CBX8, CC2D2A, CC2D2B, CCAR1,
CCAR2, CCBE1, CCDC102A, CCDC102B, CCDC106, CCDC107, CCDC12, CCDC121, CCDC122, CCDC124, CCDC126, CCDC127, CCDC136, CCDC138, CCDC14, CCDC142, CCDC144A, CCDC146, CCDC148, CCDC15, CCDC150, CCDC157, CCDC159, CCDC162P, CCDC163,
CCDC171, CCDC174, CCDC18, CCDC183, CCDC186, CCDC188, CCDC191, CCDC192, CCDC194, CCDC196, CCDC22, CCDC24, CCDC28B, CCDC32, CCDC33, CCDC34, CCDC39-AS1, CCDC42, CCDC47, CCDC57, CCDC59, CCDC69, CCDC7, CCDC74A, CCDC74B,
CCDC77, CCDC8, CCDC83, CCDC85C, CCDC88A, CCDC88B, CCDC88C, CCDC9, CCDC90B, CCDC91, CCDC97, CCDC9B, CCHCR1, CCL26, CCL3, CCL3L3, CCL4, CCM2, CCN1, CCN2, CCNA2, CCNB1IP1, CCNB2, CCNC, CCND2,
CCND3, CCNDBP1, CCNE1, CCNE2, CCNG2, CCNH, CCNI, CCNJL, CCNO, CCNO-DT, CCNYL1, CCPG1, CCR5AS, CCRL2, CCSAP, CCSER2, CCT2, CCT3, CCT5, CCT6A, CCT6B, CCT6P1, CCT6P3, CCT8, CCZ1,
CCZ1B, CCZ1P1, CD101, CD101-AS1, CD151, CD163L1, CD164, CD19, CD200, CD22, CD24, CD248, CD274, CD28, CD2BP2, CD320, CD34, CD37, CD40, CD44, CD52, CD58, CD63, CD63-AS1, CD68,
CD70, CD72, CD79A, CD79B, CD81, CD82, CD8A, CD9, CD96, CD99, CDADC1, CDAN1, CDC123, CDC14A, CDC16, CDC20B, CDC23, CDC25B, CDC26, CDC34, CDC37, CDC40, CDC42, CDC42BPA, CDC42BPB,
CDC42EP1, CDC42EP2, CDC42EP3, CDC42EP4, CDC42EP5, CDC42SE1, CDC42SE2, CDC45, CDC50A, CDC6, CDC7, CDC73, CDCA2, CDCA4, CDCA5, CDCA7, CDCA7L, CDH16, CDH17, CDH2, CDH23, CDH24, CDH3, CDHR2, CDIN1,
CDIP1, CDIPT, CDIPTOSP, CDK1, CDK10, CDK11B, CDK12, CDK13, CDK15, CDK16, CDK17, CDK2AP1, CDK5, CDK5P1, CDK5R1, CDK5R2, CDK5RAP1, CDK5RAP2, CDK5RAP3, CDK6, CDK9, CDKL1, CDKL3, CDKL5, CDKN1A,
CDKN1B, CDKN2A, CDKN2B-AS1, CDKN2C, CDKN3, CDPF1, CDR2, CDR2L, CDS1, CDS2, CDT1, CDX2, CDYL, CEACAM1, CEACAM21, CEBPB, CEBPB-AS1, CEBPE, CEBPG, CEBPZ, CECR2, CECR3, CELF1, CEMIP2, CENPBD1P,
CENPC, CENPE, CENPF, CENPH, CENPL, CENPM, CENPO, CENPQ, CENPS, CENPS-CORT, CENPT, CENPU, CENPW, CENPX, CEP104, CEP112, CEP120, CEP128, CEP131, CEP135, CEP152, CEP164, CEP170, CEP19, CEP250,
CEP295, CEP350, CEP43, CEP55, CEP57, CEP57L1, CEP72, CEP76, CEP78, CEP83, CEP95, CEP97, CERCAM, CEROX1, CERS5, CERS6, CERT1, CES5A, CETN3, CETN3-AS1, CFAP107, CFAP119, CFAP157, CFAP20, CFAP206,
CFAP20DC, CFAP20DC-AS1, CFAP210, CFAP251, CFAP276, CFAP300, CFAP410, CFAP418, CFAP52, CFAP61, CFAP65, CFAP68, CFAP74, CFAP96, CFAP97, CFDP1, CFL1, CFL1P1, CFLAR, CFLAR-AS1, CGAS, CGGBP1, CGN, CHAF1A, CHAMP1,
CHCHD10, CHCHD2, CHCHD3, CHCHD6, CHCT1, CHD1, CHD1L, CHD2, CHD3, CHD4, CHD6, CHD9, CHD9NB, CHEK1, CHEK2, CHERP, CHFR, CHIC2, CHID1, CHILL1, CHIT1, CHLSN, CHM, CHMP1B, CHMP2A,
CHMP3, CHMP4A, CHMP4C, CHMP5, CHMP7, CHN1, CHORDC1, CHPF, CHPF2, CHRAC1, CHRM3-AS2, CHRNA6, CHRNB1, CHROMR, CHST11, CHST12, CHST15, CHST3, CHST7, CHST8, CHSY1, CHTF8, CHUK, CHURC1, CHURC1-FNTB,
CIAO2A, CIAO3, CIART, CIB2, CIC, CIDECP1, CIITA, CILK1, CIMAP3, CIMIP5, CIMIP6, CINP, CIRBP, CIRSR, CISD1, CISD3, CISH, CISTR, CIT, CITED2, CIZ1, CKAP4, CKB, CKLF, CKLF-CMTM1,
CKS1B, CKS2, CLASP1, CLASRP, CLDN12, CLDN4, CLDND1, CLDND1-AS1, CLEC11A, CLEC14A, CLEC16A, CLEC2D, CLHC1, CLIC1, CLIC4, CLINT1, CLIP1, CLIP2, CLK1, CLK2, CLK3, CLK4, CLMP, CLN3, CLN6,
CLN8, CLNS1A, CLOCK, CLP1, CLPB, CLPSL2, CLPTM1, CLPTM1L, CLPX, CLSPN, CLSTN3, CLTA, CLTB, CLTC, CLTCL1, CLU, CLUH, CMAHP, CMAS, CMBL, CMC1, CMC2, CMKLR2, CMPK1, CMPK2,
CMTM2, CMTM3, CMTM4, CMTM5, CMTM7, CMTR2, CNBP, CNDP2, CNEP1R1, CNIH1, CNIH2, CNKSR3, CNN2, CNN3, CNNM2, CNNM3, CNNM4, CNOT1, CNOT10, CNOT11, CNOT12, CNOT2, CNOT3, CNOT6, CNOT6L,
CNOT8, CNOT9, CNPPD1, CNPY1, CNPY3, CNR2, CNST, CNTD1, CNTLN, CNTNAP2, CNTROB, COA1, COA3, COA4, COA5, COA7, COASY, COCH, COG1, COG2, COG3, COG4, COG5, COG6, COG7,
COG8, COIL, COL11A2, COL14A1, COL16A1, COL22A1, COL27A1, COL2A1, COL4A5, COL4A6, COL5A1, COL6A1, COL6A4P1, COL6A5, COL7A1, COL9A3, COMMD10, COMMD2, COMMD3, COMMD3-BMI1, COMMD4, COMMD5, COMMD6, COMMD9, COMT,
COMTD1, COP1, COPA, COPB1, COPE, COPG1, COPS5, COPS6, COPS7A, COPS7B, COPZ1, COQ10A, COQ10B, COQ2, COQ3, COQ4, COQ5, COQ6, COQ8A, COQ8B, CORO1A, CORO1B, CORO1C, CORO2B, CORO6,
CORO7, COTL1, COX10, COX10-DT, COX14, COX15, COX16, COX18, COX19, COX20, COX4I1, COX5A, COX5B, COX6A1, COX6B1, COX6B2, COX6C, COX7A2L, COX7B, COX7C, COX8A, COXFA4, COXFA4L2, CPA6, CPAMD8,
CPAP, CPB2-AS1, CPD, CPEB2, CPEB2-DT, CPEB3, CPEB4, CPNE2, CPNE3, CPNE5, CPNE7, CPNE8, CPOX, CPS1, CPSF1, CPSF2, CPSF3, CPSF4, CPSF6, CPSF7, CPT1A, CPT2, CPVL, CR559946.2, CRABP2,
CRACD, CRACR2B, CRAMP1, CRAT, CRCP, CREB1, CREB3, CREB3L4, CREB5, CREBL2, CREBRF, CREBZF, CREG1, CRELD1, CRELD2, CREM, CRIP2, CRIP3, CRIPT, CRK, CRKL, CRLF1, CRLF2, CRLS1, CRMP1,
CRNKL1, CROCC, CROCC2, CROCCP3, CROT, CRTAP, CRTC1, CRTC2, CRTC3-AS1, CRY1, CRY2, CRYBG1, CRYGN, CRYGS, CRYL1, CRYZ, CRYZL1, CSAD, CSF1, CSF1R, CSF2RA, CSF2RB, CSGALNACT1, CSHL1, CSK,
CSNK1A1, CSNK1D, CSNK1E, CSNK1G1, CSNK1G2, CSNK1G3, CSNK2A1, CSNK2B, CSPG4, CSPP1, CSRNP2, CSRNP3, CSRP2, CST3, CST7, CSTF1, CSTF3, CSTF3-DT, CSTPP1, CT62, CT66, CT69, CTB-30L5.1, CTBP1, CTBP2,
CTBS, CTC1, CTCF, CTDNEP1, CTDSP1, CTDSP2, CTDSPL2, CTF1, CTH, CTIF, CTLA4, CTNNA1, CTNNA1-AS1, CTNNAL1, CTNNB1, CTNNBIP1, CTNNBL1, CTNND1, CTNS, CTPS1, CTR9, CTSA, CTSB, CTSC, CTSD,
CTSH, CTTNBP2, CTTNBP2NL, CTU1, CTU2, CTXN2, CUEDC1, CUEDC2, CUL1, CUL2, CUL3, CUL4A, CUL4B, CUL5, CUL7, CUL9, CUTA, CUTC, CUX2, CWC22, CWF19L1, CWF19L2, CXCL12, CXCR3, CXCR4,
CXorf58, CXXC1, CXXC5, CYB561A3, CYB561D2, CYB5R1, CYB5R3, CYB5R4, CYB5R5, CYBA, CYBC1, CYC1, CYCS, CYFIP1, CYFIP2, CYLD, CYLD-AS1, CYP19A1, CYP20A1, CYP26B1, CYP2D6, CYP2E1, CYP2T1P, CYP46A1, CYP4F36P,
CYP51A1, CYP51A1-AS1, CYREN, CYRIB, CYS1, CYTH1, CYTH3, CYTH4, CYTIP, CYTOR, DAAM1, DAB1, DAB2IP, DACH1, DACT1, DAG1, DAGLB, DALRD3, DANCR, DANT2, DAP, DAP3, DAPK3, DARS1, DARS1-AS1,
DARS2, DAXX, DAZAP1, DBF4, DBF4B, DBI, DBIL5P, DBN1, DBNDD1, DBNDD2, DBNL, DBP, DBR1, DBT, DCAF1, DCAF12, DCAF13, DCAF16, DCAF17, DCAF4, DCAF8, DCAF8-DT, DCAKD, DCBLD1, DCBLD2,
DCDC2B, DCHS2, DCK, DCLK2, DCLRE1A, DCLRE1B, DCP1A, DCP1B, DCPH1, DCPS, DCTD, DCTN2, DCTN4, DCTN5, DCTN6-DT, DCUN1D1, DCUN1D2, DCUN1D3, DCUN1D4, DDA1, DDB2, DDHD1, DDI2, DDIAS, DDIT4,
DDIT4-AS1, DDN, DDN-AS1, DDOST, DDR1, DDRGK1, DDX1, DDX10, DDX17, DDX18, DDX20, DDX21, DDX23, DDX25, DDX28, DDX31, DDX39A, DDX39B, DDX39B-AS1, DDX3X, DDX3Y, DDX41, DDX42, DDX46, DDX49,
DDX5, DDX51, DDX54, DDX59, DDX59-AS1, DEAF1, DEDD, DEDD2, DEF6, DEF8, DEFB130D, DEGS1, DEK, DELE1, DEMA1, DENND11, DENND1C, DENND2B, DENND3, DENND3-AS1, DENND4B, DENND4C, DENND5A, DENND5B, DENND5B-AS1,
DENND6B, DEPDC1, DEPDC4, DEPDC5, DEPP1, DERA, DERL1, DERL2, DES, DESI1, DESI2, DET1, DFFB, DGAT1, DGAT2, DGAT2L6, DGCR8, DGKA, DGKD, DGKE, DGKH, DGKZ, DGLUCY, DGUOK, DGUOK-AS1,
DHCR7, DHCR7-DT, DHDDS, DHFR, DHFR2, DHODH, DHPS, DHRS11, DHRS12, DHRS13, DHRS3, DHRS4, DHRS4-AS1, DHRS4L2, DHRS7, DHTKD1, DHX15, DHX16, DHX29, DHX30, DHX33, DHX36, DHX38, DHX58, DHX8,
DHX9, DIABLO, DIAPH1, DIAPH1-AS1, DIAPH3, DICER1, DICER1-AS1, DIDO1, DIMT1, DIMT1P1, DIP2B, DIP2C, DIPK1B, DIPK2A, DIRAS1, DIS3, DIS3L, DIS3L-AS1, DIS3L2, DISC1, DIXDC1, DKK1, DKKL1, DLC1, DLD,
DLEU2, DLG1, DLG1-AS1, DLG2, DLG3, DLG4, DLG5, DLGAP1-AS3, DLGAP3, DLGAP4-AS1, DLGAP5, DLL1, DLL3, DLL4, DLST, DLX1, DLX4, DLX6, DMAC2, DMAC2L, DMAP1, DMGDH, DMPK, DMTF1, DMTF1-AS1,
DMWD, DMXL1, DNAAF1, DNAAF19, DNAAF5, DNAAF8, DNAAF9, DNAH14, DNAH17, DNAH2, DNAI1, DNAI4, DNAJA1, DNAJA2, DNAJA2-DT, DNAJB1, DNAJB11, DNAJB12, DNAJB13, DNAJB14, DNAJB4, DNAJB6, DNAJB9, DNAJC13, DNAJC14,
DNAJC16, DNAJC17, DNAJC19, DNAJC2, DNAJC21, DNAJC25, DNAJC25-GNG10, DNAJC27, DNAJC27-AS1, DNAJC3, DNAJC3-DT, DNAJC7, DNAL1, DNASE1, DNER, DNM1, DNM2, DNMBP, DNMT1, DNMT3B, DNPEP, DNPEP-AS1, DNPH1, DOC2A, DOCK1,
DOCK10, DOCK11, DOCK2, DOCK5, DOCK6, DOCK7, DOCK7-DT, DOCK9, DOK1, DOK2, DOK3, DONSON, DOP1A, DOP1B, DOT1L, DOT1L-AS1, DPAGT1, DPCD, DPEP1, DPF1, DPH1, DPH3, DPH7, DPM2, DPM3,
DPP9, DPRXP3, DPY19L2P3, DPY19L4, DPYD, DPYSL2, DR1, DRAP1, DRAXIN, DRC12, DRC2, DRC4, DRC7, DRC8, DRG1, DRG2, DROSHA, DSCAML1, DSCC1, DSCR9, DSE, DSEL, DSN1, DST, DSTN,
DSTYK, DTD1, DTL, DTNA, DTNB, DTWD1, DTX1, DTX3L, DUS1L, DUS2, DUS3L, DUSP1, DUSP10, DUSP12, DUSP13B, DUSP14, DUSP15, DUSP16, DUSP19, DUSP2, DUSP22, DUSP4, DUSP6, DVL1, DVL3,
DXO, DYM, DYNC1H1, DYNC1I1, DYNC1I2, DYNC1LI1, DYNC1LI2, DYNC2H1, DYNC2I1, DYNC2I2, DYNC2LI1, DYNLL1, DYNLRB1, DYNLT1, DYNLT2, DYNLT2B, DYNLT3, DYRK1A, DYRK1B, DYRK2, DZANK1, E2F2, E2F3, E2F4, E2F5,
E2F6, E2F7, EAF1, EARS2, EBAG9, EBF1, EBF3, EBI3, EBLN3P, EBPL, ECD, ECE1, ECE2, ECHDC1, ECI2, ECI2-DT, ECM1, ECM2, ECPAS, ECT2, EDARADD, EDC3, EDEM2, EDEM3, EDRF1-DT,
EEA1, EED, EEF1A1P23, EEF1A1P3, EEF1AKMT3, EEF1B2, EEF1D, EEF1G, EEF2K, EEF2KMT, EEFSEC, EEPD1, EFCAB14, EFCAB6, EFCAB6-DT, EFCAB7, EFEMP2, EFHB, EFHC1, EFNA3, EFNA5, EFNB1, EFR3B, EFTUD2, EGFR,
EGLN2, EGR1, EGR2, EGR3, EHBP1, EHBP1L1, EHD1, EHD3, EHHADH, EHMT1, EHMT2, EI24, EID1, EID2, EIF1AD, EIF1AY, EIF1B, EIF2A, EIF2AK1, EIF2AK2, EIF2AK3, EIF2AK3-DT, EIF2AK4, EIF2B4, EIF2B5,
EIF2S2, EIF2S3, EIF3A, EIF3B, EIF3E, EIF3F, EIF3G, EIF3H, EIF3J, EIF3J-DT, EIF3K, EIF3L, EIF3M, EIF4A1, EIF4A3, EIF4E1B, EIF4E2, EIF4E3, EIF4EBP1, EIF4EBP2, EIF4ENIF1, EIF4G1, EIF4G2, EIF4G3, EIF5,
EIF5A2, EIF5B, EIPR1, ELAC2, ELANE, ELAPOR1, ELAPOR2, ELAVL1, ELF1, ELF2, ELF3, ELFN1-AS1, ELK3, ELK4, ELL, ELL3, ELMO1, ELMO2, ELMOD3, ELN, ELOC, ELOF1, ELOVL1, ELOVL2, ELOVL2-AS1,
ELOVL6, ELP1, ELP2, ELP5, ELP6, EMB, EMBP1, EMC1, EMC1-AS1, EMC10, EMC3, EMC4, EMC6, EMC8, EMCN, EMD, EML1, EML2, EML2-AS1, EML3, EML4, EML6, EMP1, EMP2, EMP3,
EMSY, EMSY-DT, ENAH, ENC1, ENDOU, ENDOV, ENG, ENKD1, ENKUR, ENO1, ENO2, ENO3, ENO4, ENOPH1, ENOX1, ENOX2, ENPP2, ENPP3, ENSA, ENSG00000004866, ENSG00000064489, ENSG00000100101, ENSG00000105889, ENSG00000111671, ENSG00000111780,
ENSG00000115239, ENSG00000116957, ENSG00000119812, ENSG00000120709, ENSG00000122043, ENSG00000137843, ENSG00000140650, ENSG00000141858, ENSG00000141979, ENSG00000145075, ENSG00000145391, ENSG00000145979, ENSG00000146147, ENSG00000146521, ENSG00000151327, ENSG00000154874, ENSG00000158169, ENSG00000159216, ENSG00000159239, ENSG00000163156, ENSG00000165121, ENSG00000166272, ENSG00000169084, ENSG00000169093, ENSG00000170919

Factor: IKZF3 (IKAROS family zinc finger 3)
